Organism: Mus musculus
Source: miEAA, miRTarBase mature

microRNAs (5):
mmu-miR-19b-3p, mmu-miR-30e-5p, mmu-miR-301b-3p, mmu-miR-3470b, mmu-miR-668-3p

microRNA set: Zmym2
